Organism: Homo sapiens
Source: ChEA3 tissue library, other lower GI
Content: genes co-expressed with the factor in samples of this tissue

Co-expressed genes (300):
PRRX1, HOXD10, NALF1, EDA2R, FAP, SNAI2, TFAP2C, MOSPD1, CDK2AP1, DUSP7, JAZF1, FOXL2NB, LAPTM4A, ZMAT3, PHTF2, MINAR1, GPNMB, TSLIG3A, ANTXR1, S1PR3, RECK, FRMD6, HTR2B, KIF26B, PXK,
MSANTD3, BAG2, C1QTNF7, CAP2, XPOT, LOX, FOXJ2, DDR2, SRP68P3, ADAM12, WNT5A, LRP12, VEGFC, STS, TSPAN5, TEAD1, SEPTIN11, PLPPR4, CTA-253N17.1, SPOCK1, PCDHGA2, PCDHGA9, SLC2A10, B4GALNT1, RBM24,
TULP3, PCDHGA7, LTBP2, AC012065.5, C21orf140, SHC3, KCND2, DSEL, WASF3, ZEB1, PRRG1, DAB2, RP11-598P20.3, ANGPT1, PEAR1, GPR137B, UBLCP1, ZNF516, ALDH1L2, PPM1AP1, ZCCHC24, UBE2E2, RND3, RP11-111F5.2, TMEM39A,
FAM162B, SETD7, IKBIP, RHOQ, ASAP1, ITGBL1, DRAM1, FOXL2, MMGT1, WASF1, PCYOX1, RP5-1142J19.2, KLF17P2, TBX3, ZFP36L1, PLBD2, ACVR1, PCDHGB7, BACE1, SEMA5A, TMEM26, RP11-730A19.9, FGF7, PATE2, GJA3,
SYPL2, CLIC4, SRPX2, HOXD4, ELOVL4, SEC63, PDGFRB, PCDHGB2, NIPAL2, MTND4P14, COPS8, C14orf132, FAM43A, HOXA9, MBNL2, STX2, PRR16, SOCS5, VASN, CDH13, TIMP2, TRIM5, ADAMTS12, AHRR, PWWP3B,
C11orf87, PCDHGA12, CD109, SPIRE1, ELOVL5, FBXL7, QPCT, RYBP, RP11-686D22.3, MEX3B, F2R, RP5-878I13.2, GOLGA7, TAF9B, SPART, PCDHGA11, RBMS1, TSHZ3, THBS2, PCOLCE, MKX, TNFRSF19, FAM171B, EIF5A2, LRCH2,
TNFSF4, CREB3L2, MAMLD1, SRR, MORF4L2, FMN2, BTF3L4, VAX2, FADS2, ZKSCAN8, RP11-114F3.5, ZNF449, SCN8A, RAI14, FBLN5, DZIP1, SPATA31H1, LIX1L, COL8A1, TWIST2, LOXL2, EHD2, DCBLD2, SERINC4, MOXD1,
CLEC2B, AXL, VGLL3, KDELR3, CLIP3, MASP1, TBL1X, SLC39A6, SGCB, BDKRB2, RIMOC1, MTMR2, TPM4, DYRK3, PTGFR, RUNX1T1, LATS2, MED1, EHD3, FKBP14, PCDHGA3, PCDHGB1, KCTD7, ITGAV, UST,
NT5E, ZNF618, ADRA1D, OXTR, DIPK1A, UBQLN2, SHOX2, GRIA3, CALU, HTR1B, DUX4, LDLRAD3, NAP1L5, LPCAT2, GPX8, POGLUT2, ZNF281, NUDT11, NID1, TPST1, PSMD5, OSR2, CCDC85A, MAGEE1, SHANK1,
PCDHB3, LPAR1, SSC5D, DIRC1, CALD1, CLMP, PDE7B, AJAP1, IRX2, DKK3, NETO1, PCDH19, IFI16, CFAP97, PDCD1LG2, TRAM2, MARCKS, MICU3, WT1, SPMIP4, RP11-339B21.8, DSTNP1, GLRB, HOXA11, RASL11B,
RP11-468H14.1, ARMCX2, ERMP1, CNNM1, MRC2, CYP2F2P, ARF4, SPOCD1, PRTFDC1, C2orf66, GJA1, AC005154.8, C7orf25, TMEM263, RP11-529A4.7, RAB23, ANXA5, PCDHA3, BEND6, MMP2, SYT11, AC016753.1, PRNP, TWSG1, GS1-184P14.2,
PDGFC, TSHZ1, LMO4, TMEM185B, OLFML2A, SERINC3, TICAM2, GRIA1, LINC02693, ZSWIM5P1, RP11-72M10.4, DUXAP8, GPR176, CDH10, MATN3, CUL4B, LYARP1, LAMA1, SLC36A4, ARL2BP, MTND3P22, SLC16A2, PHF21A, APBB2, TRERF1

Transcription factor: NR2F2 (nuclear receptor subfamily 2 group F member 2)
